PD138925
Homo sapiens, Probes & Drugs

Targets (4):
- MURD: covalent
- MURE: covalent
- CAVIN4 (caveolae associated protein 4): covalent
- MURB: covalent
